Disease: hereditary sensory and autonomic neuropathy type 7
Species: Rattus norvegicus
Database: Alliance of Genome Resources disease annotations
Description: A hereditary sensory and autonomic neuropathy characterized by insensitivity to pain, mild muscle weakness, delayed motor development, hyperhidrosis and gastrointestinal dysfunction that has material basis in heterozygous mutation in the SCN11A gene on chromosome 3p22.
Identifier: DOID:0070149
Synonyms: congenital insensitivity to pain with gastrointestinal dysfunction and hyperhidrosis; hereditary sensory and autonomic neuropathy, type VII; HSAN7; HSAN VII
Parent terms: is a hereditary sensory and autonomic neuropathy; is a autosomal dominant disease; is a Congenital Pain Insensitivity
Evidence codes: IEA electronic annotation

Associated genes (1):
- Scn11a (sodium voltage-gated channel alpha subunit 11): implicated via orthology, IEA based on SCN11A (Hsa), Scn11a (Mmu)
